Transcription factor: FOXN1 (forkhead box N1)
Species: Homo sapiens
Database: DoRothEA, low-confidence levels D and E
Confidence scale: A (highest, curated) to E (lowest, predicted from motifs or co-expression)

Confidence E, negative mode of regulation (1):
DSG4

Confidence E, positive mode of regulation (315):
A2ML1, AADACL2, ABCA12, ACER1, ADGRF4, ADH7, ALDH3B2, ALOX12B, ALOXE3, ANKRD22, ANXA8, AP1M2, ARHGAP40, ATP13A4, ATP6V0A4, ATP6V1B1, BARX2, BBOX1, BCL11B, BICDL2, BNIP5, BNIPL, BPIFC, C19orf33, C1orf116,
C1orf210, C5orf46, C9orf152, CALML3, CALML5, CAMSAP3, CAPNS2, CASP14, CBLC, CD164L2, CD24, CDC42BPG, CDH1, CDHR1, CDSN, CEACAM6, CERS3, CHP2, CKMT1A, CLCA2, CLDN4, CLDN8, CLEC2A, CNFN, COL17A1,
CRCT1, CRNN, CRYBG2, CST6, CTNNBIP1, CWH43, CYP24A1, CYP2C18, CYP2W1, CYP4F22, DAPL1, DCD, DEGS2, DLX3, DMKN, DSC1, DSC3, DSG1, DSG3, DSP, DUOX1, DUOXA1, E2F7, EHF, ELF5,
EPHX3, EPN3, EPS8L1, ESRP1, ESRP2, EVPL, FADS6, FAM25A, FAT2, FBXL16, FGFBP1, FGFR3, FLG, FLG2, FOXA2, FOXE1, FOXQ1, GATA3, GGT6, GJB2, GJB3, GJB4, GJB5, GJB6, GPR15LG,
GPR87, GPRIN2, GPX2, GRHL2, GRHL3, GRIN1, GSDMC, GSTA3, HES2, HS3ST6, IGFL1, IGFL2, IGSF9, IL36G, IL36RN, IL37, ILDR1, INAVA, IQANK1, IRX4, IVL, JUP, KLC3, KLK11, KLK13,
KLK5, KLK7, KLK8, KPLCE, KPRP, KRT1, KRT10, KRT14, KRT15, KRT16, KRT17, KRT2, KRT23, KRT25, KRT31, KRT32, KRT33A, KRT34, KRT35, KRT5, KRT6A, KRT6B, KRT6C, KRT74, KRT75,
KRT77, KRT78, KRT79, KRT80, KRT85, KRTAP1-1, KRTAP11-1, KRTAP3-1, KRTAP3-2, KRTAP3-3, KRTAP4-12, KRTAP4-6, KRTAP4-7, KRTAP4-8, KRTAP4-9, KRTAP9-3, KRTAP9-4, KRTDAP, LAD1, LARGE2, LCE1A, LCE1B, LCE1C, LCE1D, LCE1E,
LCE1F, LCE2A, LCE2B, LCE2C, LCE2D, LCE3D, LCE6A, LGALS7, LGALS7B, LIPM, LORICRIN, LPAR3, LY6D, LY6G6C, LYPD2, LYPD3, LYPD6B, MAB21L4, MB, MT4, MUC15, MUCL1, MYCL, NCCRP1, NECTIN4,
NKPD1, NMU, NOTUM, NTF4, NUAK2, OVOL1, OVOL2, PADI3, PAK6, PARD6G, PDCL2, PERM1, PERP, PGLYRP3, PGLYRP4, PIK3C2G, PKP1, PKP3, PLA2G2F, PLA2G3, PLA2G4D, PLA2G4E, PLA2G4F, PLCH2, PLEKHN1,
PNLIPRP3, POF1B, POU2F3, POU3F1, PPP1R27, PPP2R2C, PRKCZ, PRR9, PRRG2, PRSS8, PSAPL1, PSORS1C2, PTK6, RAB25, RAET1L, RAPGEFL1, RBBP8NL, RDH12, RHOV, RNF223, RNF43, RPRML, RPTN, S100A14, S100A2,
SACK1B, SACK1C, SBSN, SCEL, SCGB2A2, SDC1, SDR16C5, SDR9C7, SEMA3F, SERPINA12, SERPINB11, SERPINB12, SERPINB13, SERPINB3, SERPINB4, SERPINB5, SERPINB7, SFN, SH3RF2, SLC39A2, SLC5A1, SLC6A11, SLC6A14, SLURP1, SOX21,
SPINK5, SPINK7, SPRR1A, SPRR1B, SPRR2D, SPRR2E, SPRR2G, SPRR4, SPTBN2, SULT2B1, SYT8, TACSTD2, TFAP2A, TFAP2B, TGM3, TINCR, TLX1, TMEM154, TMEM40, TMEM79, TMPRSS11F, TMPRSS13, TMPRSS2, TMPRSS4, TNS4,
TP53AIP1, TP63, TP73, TRIM29, TTC22, UGT1A7, UNC93A, USH1G, WFDC5, WNT10A, WNT4, WNT7B, ZBED2, ZNF185, ZNF750
